Gene list: Beta-thalassemia
Species: Homo sapiens
Database: Enrichr library Rare Diseases GeneRIF Gene Lists
Set type: genes associated with a disease
Resource: https://www.ncbi.nlm.nih.gov/gene/about-generif

Genes (199):
ACE, ACO1, ADAMTS13, ADIPOQ, AHSP, ANK2, APOA1, APOB, APOE, AQP1, ARHGAP18, ARID1B, ASH1L, ASS1, ATRX, BACH1, BAG6, BCL11A, CAP1, CAT, CBX3, CBX5, CD151, CD19, CD1A,
CD1B, CD1C, CD24, CD34, CD38, CD55, CD8A, CEBPE, CFTR, CHI3L1, CHIT1, COL1A1, COL4A5, CP, CRP, CST3, CTDSPL2, CXCL8, CYP1A2, CYP21A2, CYP2E1, CYP3A4, DLX4, EIF2AK1, EIF2S1,
EIF5A, ENO2, EPB41, EPO, ESR1, F13A1, F2, F5, FCGR2A, FCGR3A, FCGR3B, FGB, FLT1, FOXO3, FOXP3, FTH1, FTL, FXN, G6PD, GATA1, GDF11, GDF15, GH1, GSN, GSTA1,
GSTM1, GSTT1, H6PD, HAMP, HBA1, HBA2, HBB, HBBP1, HBD, HBE1, HBFQTL4, HBG1, HBG2, HBS1L, HBZ, HFE, HIF1A, HJV, HLA-C, HLA-DPB1, HLA-DQB1, HLA-G, HMGB1, HP, HSP90AA1,
HSPA4, IFNL3, IGF1, IL1B, IL6, INS, IREB2, ITGA4, ITGA5, ITGA6, ITGAV, ITGB1, ITGB3, JAK2, KDR, KIR3DL1, KL, KLF1, KLF10, KLRC1, KMT5B, LARP1B, LCN2, MAP3K5, MIR150,
MIR155, MIR15A, MIR16-1, MIR210, MIR451A, MIR486-1, MIR503, MTHFR, MTOR, MUC1, MYB, MYBBP1A, NAMPT, NFE2, NOS1, NOS2, NOS3, NPPB, NUP98, OR51B5, OR51B6, PALLD, PEPD, PIP4K2A, PKD1,
PLA2G7, PON1, POU2F1, PPARG, PRDX2, PRMT5, PRNP, PROCR, PROM1, PRRC2A, RETN, RHCE, RPTOR, S100B, SERPINA1, SERPINE1, SIRT1, SLC29A1, SLC40A1, SLC4A1, SOX6, SPI1, SPTA1, SPTB, SPTBN1,
TAF9, TBP, TCN2, TERT, TFRC, TGFB1, TGFBR3, TMPRSS6, TNF, TNFRSF11A, TNFRSF11B, TNFSF11, TPH1, TPO, TRPV1, TSPYL1, U2AF2, UGT1A1, UGT1A6, VDR, VEGFA, ZBTB7A, ZFPM1, ZHX2
